Organism: Homo sapiens
Source: ChEA3 tissue library, retina
Content: genes co-expressed with the factor in samples of this tissue

Co-expressed genes (300):
CYTH1, TNRC6C, PPM1E, BPTF, ST8SIA3, HS3ST3B1, CEP192, GABRB3, ANKRD12, RORA, FHOD3, INTS2, DPF3, AGAP1, HELZ, CCDC92B, RASD1, TTBK2, AMPH, LRRC49, RAB11FIP4, EZH1, TRPV1, GPHN, PELI2,
MTNAP1, ADCY1, MAP2, AMER3, ESRRG, CKB, JPH3, RP11-849F2.7, CAMKK1, FAM234B, MGAT3, RUNDC3A, SLC1A2, SEZ6, CACNA1G, NGRN, CHD9, DOK6, DUSP26, ATCAY, CELF4, LDLRAD4, EPB41, TUB, BRAF,
DOC2B, ZNF880, PLCH2, RAX2, HDAC5, ATP5F1A, KLHL8, UNC13B, HERC1, MYT1, CASZ1, KDM4B, FOXJ1, LRRC37A2, KIAA1614, CHRNB2, TBC1D24, RGS16, SCAPER, PSD, MLH3, ARFGEF1, TOGARAM1, NTNG2, SLC1A7,
ANKS1A, MADD, DENND5B, LHFPL4, PPFIA3, ZNF271P, NRL, PLEKHM3, GUCY2D, AHI1, SYT1, RALGAPA1, SUZ12P1, DLG4, ELMOD1, EML5, KCNH2, AKNA, ZNF91, AFF2, HEATR5B, ACSL6, GPM6B, DNM1, AIPL1,
WDR17, ZNF407, EPB41L5, DNAJC6, DIRAS2, DENND4A, TMEM179, ZNF780B, TRAPPC8, KLHL11, TSPYL5, SAMD11, GDAP1, SYP, KCTD15, PROM1, ZNF236, CBLN1, FRMPD2, CDH23, CAMSAP1, ZBTB34, DOP1A, WDR20, TMCC1,
PHLPP1, HIPK1, BRWD1, TIAM1, ALMS1, LRIT1, CHD6, SLC35F1, ZNF609, MTMR7, IMPDH1, MOAP1, BRSK2, CLASP1, RASGRP1, LETM1P2, WDR7, FRMPD1, CFAP47, TULP1, TMOD2, LHFPL3, SETD2, CNTNAP2, PPP1R16B,
TRIM2, CAMK2B, GPRASP1, RP11-382A20.3, CADM2, BRD10, ANO2, DMXL2, SLC25A12, PAIP2B, GABRR2, NEURL1, ZNF418, GABRG3, NFATC3, CCDC177, RAX, QRICH2, CTNNA2, PDE6B, SNX10, TRAJ37, OXR1, AP3M2, RTN4RL1,
ATP8A2, CASKIN1, IGSF11, CAMTA1, CNST, UBR3, MAST1, FMN1, KIF1A, NCOA2, BICDL1, TNRC6B, FSD1L, PPFIA2, SCAMP5, KIF3A, URI1, SLC8A2, MTUS1, KATNIP, BBS4, PPP2R2B, FAM222A, MAP3K1, KIF1B,
NDRG3, MAPK4, FRY, PDE9A, MAK, TULP4, PDZD4, EML1, GAD1, SYNPR, MFSD11, SCAF8, RNF157, TERF2IP, LAMP5, ZNF772, RABEP1, GRIA3, ITSN1, SNAP25, JAKMIP1, TTC3P1, STX3, PGBD5, ZNF432,
REEP2, PRPSAP2, YPEL2, ZNF594, NLGN4X, ZNF536, IMPG2, SYNGR1, DNM3, PPM1A, LRRC37BP1, THSD7B, SIPA1L2, NAPB, COBL, SH3GL3, AANAT, FAM161B, SSX2IP, CNTN4, ENDOV, PEX5L, PLCXD2, ZNF540, GLB1L2,
CACNA1F, AC025335.1, KCTD7, LMTK2, RP5-1187M17.10, DYRK1A, IGSF21, ULK3, SLC12A6, DSCAML1, ZNF33A, ATP1A3, FGD4, SLAIN1, NSF, NF1, CPLX3, PTPRT, ZC3H6, ZNF577, KCNB2, MINAR1, KCNIP4, LRRC8B, VASH1,
PCSK2, ZNF624, GUCY1B1, CTBP2, CPE, NCOR1, FRMPD2B, RIMS2, SVOP, PPP1R9A, TRAJ39, DPY19L2P2, KDM5B, DYM, COX11, TRAJ42, MSI2, TRAK1, TECPR1, MAGI3, TOMM70, TRAJ46, MEGF11, NCOA1, NEUROD1

Transcription factor: ZNF516 (zinc finger protein 516)
